congenital disorder of glycosylation Im
Rattus norvegicus, Rat Genome Database disease ontology annotations

A congenital disorder of glycosylation I that is characterized by muscular hypotonia and ichthyosis and has material basis in homozygous mutation in the DOLK gene, which encodes the enzyme responsible for the final step of the de novo biosynthesis of dolichol phosphate, on chromosome 9q34.

Identifier: DOID:0080565
Synonyms: CDG1m; CDG Im; CDGIm; congenital disorder of glycosylation 1m; Congenital Disorder of Glycosylation Type 1M; congenital disorder of glycosylation, type Im
Parent terms: is a congenital disorder of glycosylation type I; is a autosomal recessive disease
Evidence codes: ISO sequence orthology

Genes annotated directly (1):
- Dolk (dolichol kinase): ISO from CTD; ISO from OMIM; ISO from ClinVar PMID:22242004
